SLAZINIC ACID
Homo sapiens, Harmonizome dataset DGIdb Drug Targets 2026

Link: https://dgidb.org/results?searchType=drug&searchTerms=SLAZINIC ACID
Set type: drug
Association: protein-drug associations by data aggregation and curation
Measurement: association by data aggregation

Genes (21):
- APBA1 (amyloid beta precursor protein binding family A member 1)
- PIN1 (peptidylprolyl cis/trans isomerase, NIMA-interacting 1)
- CACNA1B (calcium voltage-gated channel subunit alpha1 B)
- L3MBTL1 (L3MBTL histone methyl-lysine binding protein 1)
- TDP1 (tyrosyl-DNA phosphodiesterase 1)
- WRN (WRN RecQ like helicase)
- THRB (thyroid hormone receptor beta)
- KAT2A (lysine acetyltransferase 2A)
- POLH (DNA polymerase eta)
- RECQL (RecQ like helicase)
- APEX1 (apurinic/apyrimidinic endodeoxyribonuclease 1)
- POLB (DNA polymerase beta)
- PLK1 (polo like kinase 1)
- FEN1 (flap structure-specific endonuclease 1)
- POLI (DNA polymerase iota)
- POLK (DNA polymerase kappa)
- KDM4E (lysine demethylase 4E)
- BAZ2B (bromodomain adjacent to zinc finger domain 2B)
- MAPT (microtubule associated protein tau)
- KDM4A (lysine demethylase 4A)
- VDR (vitamin D receptor)
